# PMC6321180 F2

Organism: Homo sapiens
Source: Enrichr library PFOCR Pathways 2023
Set type: genes read from a pathway figure of a published paper
Resource: https://pfocr.wikipathways.org/

Genes (9):
LGR5, APC, WNT1, LRP6, LRP5, GSK3B, LGR6, LGR4, LEF1

Study: PMC6321180
